microRNA family: miR-378-3p
Species: Mus musculus
Database: TargetScan Mouse
Method: predicted from conserved seed matches in 3' UTRs; 8mer sites are usually the strongest, then 7mer-m8 and 7mer-A1

Predicted targets whose best site is 7mer-1a (26):
- Fbxl20 (F-box and leucine-rich repeat protein 20)
- Yy1 (YY1 transcription factor)
- Ccdc38 (coiled-coil domain containing 38)
- Elfn2 (leucine rich repeat and fibronectin type III, extracellular 2)
- Mnt (max binding protein)
- Wdr37 (WD repeat domain 37)
- Med28 (mediator complex subunit 28)
- Tril (TLR4 interactor with leucine-rich repeats)
- Pigv (phosphatidylinositol glycan anchor biosynthesis, class V)
- Nup160 (nucleoporin 160)
- Nova2 (NOVA alternative splicing regulator 2)
- Rap1b (RAS related protein 1b)
- Csnk1g1 (casein kinase 1, gamma 1)
- Nfrkb (nuclear factor related to kappa B binding protein)
- Mb21d2 (Mab-21 domain containing 2)
- Cyb561d2 (cytochrome b-561 domain containing 2)
- Arl8b (ADP-ribosylation factor-like 8B)
- Map2k6 (mitogen-activated protein kinase kinase 6)
- Popdc2 (popeye domain containing 2)
- Slit1 (slit guidance ligand 1)
- Niban1 (niban apoptosis regulator 1)
- Ranbp10 (RAN binding protein 10)
- Plekha1 (pleckstrin homology domain containing A1)
- Nup155 (nucleoporin 155)
- Slirp (SRA stem-loop interacting RNA binding protein)
- Coq10b (coenzyme Q10B)

Predicted targets whose best site is 7mer-m8 (76):
1110002L01Rik, Agbl3, Ago1, Ahsa1, Apex2, Aqp3, Atg16l2, Atg2a, Atg7, Bmf, Bmp8a, Bnc2, Brd3, Brk1, Ccdc42, Cdc14b, Cdip1, Cenpb, Cers4, Chchd10, Chtf8, Clock, Cox5a, Csnk1g2, Cuedc2,
D930048N14Rik, Dcaf12, Dcbld2, Dscam, Dync1li2, Dyrk1a, Erlec1, Fkbp5, Fndc8, Foxg1, Fzd5, Gng5, H3f3b, Hapstr1, Hjv, Hnrnpa1, Hspa12a, Igf1r, Il1rapl1, Kif2a, Ldlrap1, Leng9, Lmo4, LOC118567517, Mpp2,
Mpp3, Nek4, Nufip2, Papola, Pde1b, Pef1, Plekha4, Rap1gds1, Rnf41, Samd1, Serpinc1, Skp2, Sox6, Srsf3, Tbx6, Tfcp2l1, Tlk2, Tmem126a, Tubgcp4, Ube2w, Vat1, Vat1l, Xpo5, Zfp182, Zfp335,
Zfp385c

Predicted targets whose best site is 8mer (121):
- Ap3s2 (adaptor-related protein complex 3, sigma 2 subunit)
- Dhcr24 (24-dehydrocholesterol reductase)
- Tex261 (testis expressed gene 261)
- Kif26b (kinesin family member 26B)
- Tspan14 (tetraspanin 14)
- Zbtb20 (zinc finger and BTB domain containing 20)
- Kctd7 (potassium channel tetramerisation domain containing 7)
- Kpna6 (karyopherin subunit alpha 6)
- Sorl1 (sortilin-related receptor, LDLR class A repeats-containing)
- Iqsec2 (IQ motif and Sec7 domain 2)
- Klhl5 (kelch-like 5)
- Nmt2 (N-myristoyltransferase 2)
- Gm28040
- Mapk1 (mitogen-activated protein kinase 1)
- Cdk8 (cyclin dependent kinase 8)
- Sox1 (SRY (sex determining region Y)-box 1)
- Tcf12 (transcription factor 12)
- Zfp36l2 (zinc finger protein 36, C3H type-like 2)
- Nme6 (NME/NM23 nucleoside diphosphate kinase 6)
- Usf3 (upstream transcription factor family member 3)
- Igf1 (insulin-like growth factor 1)
- Gabra1 (gamma-aminobutyric acid type A receptor subunit alpha 1)
- Arrdc2 (arrestin domain containing 2)
- Dnajc27 (DnaJ heat shock protein family (Hsp40) member C27)
- Acaca (acetyl-Coenzyme A carboxylase alpha)
- Msn (moesin)
- Zdhhc9 (zinc finger, DHHC domain containing 9)
- Tmed5 (transmembrane p24 trafficking protein 5)
- Gata6 (GATA binding protein 6)
- Sobp (sine oculis binding protein)
- Zbtb32 (zinc finger and BTB domain containing 32)
- Bcl2l2 (BCL2-like 2)
- Kcnd1 (potassium voltage-gated channel, Shal-related family, member 1)
- Zkscan1 (zinc finger with KRAB and SCAN domains 1)
- Crat (carnitine acetyltransferase)
- Rd3 (retinal degeneration 3)
- Mas1 (MAS1 proto-oncogene, G protein-coupled receptor)
- Rho (rhodopsin)
- Dop1a (DOP1 leucine zipper like protein A)
- Caln1 (calneuron 1)
- 1700025G04Rik (RIKEN cDNA 1700025G04 gene)
- Rnf225 (ring finger protein 225)
- Zc3h12c (zinc finger CCCH type containing 12C)
- Plagl2 (pleiomorphic adenoma gene-like 2)
- Acod1 (aconitate decarboxylase 1)
- Ttll6 (tubulin tyrosine ligase-like family, member 6)
- Efna5 (ephrin A5)
- Golga4 (golgin A4)
- Itga2 (integrin alpha 2)
- Phldb1 (pleckstrin homology like domain, family B, member 1)
- Mtss2 (MTSS I-BAR domain containing 2)
- Kbtbd7 (kelch repeat and BTB (POZ) domain containing 7)
- Psmd2 (proteasome (prosome, macropain) 26S subunit, non-ATPase, 2)
- Henmt1 (HEN1 methyltransferase homolog 1 (Arabidopsis))
- Frk (fyn-related kinase)
- Rrp1b (ribosomal RNA processing 1B)
- Grb2 (growth factor receptor bound protein 2)
- Sepsecs (Sep (O-phosphoserine) tRNA:Sec (selenocysteine) tRNA synthase)
- Hkdc1 (hexokinase domain containing 1)
- Psd3 (pleckstrin and Sec7 domain containing 3)
- Ubap2 (ubiquitin-associated protein 2)
- Nedd4l (neural precursor cell expressed, developmentally down-regulated gene 4-like)
- Zfpm2 (zinc finger protein, multitype 2)
- Ghitm (growth hormone inducible transmembrane protein)
- Wdr11 (WD repeat domain 11)
- Stau1 (staufen double-stranded RNA binding protein 1)
- Ddah1 (dimethylarginine dimethylaminohydrolase 1)
- Dbh (dopamine beta hydroxylase)
- Arf2 (ARF GTPase 2)
- R3hdm2 (R3H domain containing 2)
- Stk32a (serine/threonine kinase 32A)
- Htr1b (5-hydroxytryptamine (serotonin) receptor 1B)
- Nisch (nischarin)
- Crebrf (CREB3 regulatory factor)
- Nsd1 (nuclear receptor-binding SET-domain protein 1)
- Cdk2ap1rt (cyclin dependent kinase 2 associated protein 1 retrotransposed)
- Bcap31 (B cell receptor associated protein 31)
- Kcnv1 (potassium channel, subfamily V, member 1)
- Sulf1 (sulfatase 1)
- Pde7b (phosphodiesterase 7B)
- Psma1 (proteasome subunit alpha 1)
- Purb (purine rich element binding protein B)
- Styxl2 (serine/threonine/tyrosine interacting like 2)
- Sec62 (SEC62 homolog, preprotein translocation)
- Gja8 (gap junction protein, alpha 8)
- Hacd2 (3-hydroxyacyl-CoA dehydratase 2)
- Trim56 (tripartite motif-containing 56)
- Frmpd4 (FERM and PDZ domain containing 4)
- Skp1 (S-phase kinase-associated protein 1)
- Cables2 (CDK5 and Abl enzyme substrate 2)
- Rffl (ring finger and FYVE like domain containing protein)
- Mafg (Maf bZIP transcription factor G)
- Neurod1 (neurogenic differentiation 1)
- Sqstm1 (sequestosome 1)
- Qser1 (glutamine and serine rich 1)
- Vwa3a (von Willebrand factor A domain containing 3A)
- Trim55 (tripartite motif-containing 55)
- Myo5c (myosin VC)
- Vps13b (vacuolar protein sorting 13B)
- Pwwp3b (PWWP domain containing 3B)
- Dlk1 (delta like non-canonical Notch ligand 1)
- Grsf1 (G-rich RNA sequence binding factor 1)
- Macc1 (metastasis associated in colon cancer 1)
- Mrpl17 (mitochondrial ribosomal protein L17)
- Tnfrsf1b (tumor necrosis factor receptor superfamily, member 1b)
- Rbms1 (RNA binding motif, single stranded interacting protein 1)
- Rasgrp4 (RAS guanyl releasing protein 4)
- Slc2a3 (solute carrier family 2 (facilitated glucose transporter), member 3)
- Nmd3 (NMD3 ribosome export adaptor)
- Kcnip2 (Kv channel-interacting protein 2)
- Ankrd33b (ankyrin repeat domain 33B)
- Pappa (pregnancy-associated plasma protein A)
- Slc9a5 (solute carrier family 9 (sodium/hydrogen exchanger), member 5)
- Rogdi (rogdi homolog)
- Sbds (SBDS ribosome maturation factor)
- Rims4 (regulating synaptic membrane exocytosis 4)
- Ddx25 (DEAD box helicase 25)
- Immt (inner membrane protein, mitochondrial)
- Zkscan2 (zinc finger with KRAB and SCAN domains 2)
- Ermap (erythroblast membrane-associated protein)
- Ajm1 (apical junction component 1)
